Gene list: NFKB2
Organism: Homo sapiens
Source: Harmonizome dataset Hub Proteins Protein-Protein Interactions
Set type: hub protein
Association: protein-hub protein associations from aggregated protein-protein interaction data
Measurement: association by data aggregation
nuclear factor of kappa light polypeptide gene enhancer in B-cells 2 (p49/p100). This gene encodes a subunit of the transcription factor complex nuclear factor-kappa-B (NFkB). The NFkB complex is expressed in numerous cell types and functions as a central activator of genes involved in inflammation and immune function. The protein encoded by this gene can function as both a transcriptional activator or repressor depending on its dimerization partner. The p100 full-length protein is co-translationally processed into a p52 active form. Chromosomal rearrangements and translocations of this locus have been observed in B cell lymphomas, some of which may result in the formation of fusion proteins. There is a pseudogene for this gene on chromosome 18. Alternative splicing results in multiple transcript variants. [provided by RefSeq, Dec 2013] (NCBI Entrez Gene Database, 4791)
Link: http://www.ncbi.nlm.nih.gov/gene/4791

Genes (182):
CHAF1A DDX21 RUVBL2 PARP1 SUMO1 RPS24 PSEN1 HSPA9 EP300 CCT3 RARS1 GTF3C1 TUBB4A COMMD2 NR5A1 MEN1 XRCC6 NFKB2 DNAJA1 HSPA8 NFKBIB DSP SMARCA4 ATM XRCC5
PRKCB RPLP2 HNRNPC PSMD2 RPS18 SKP1 IKBKB TIMM50 TUBA3D NFKBIZ EEF1A2 PPP2R1A HDAC1 DNAJA3 RPS16 GTF2I SEC16A CDKN2A PSMD11 BARD1 PSMA6 TP53 HNRNPM TUBGCP2 NFKB1
RPS11 RAD51 ILF2 CSNK1E IKBKG RPL18 RPS14 LGALS3BP TUBB6 TUBB AIFM1 UBC RPS5 LTBR HDAC5 TUBA3C RPL30 PSMD1 RPS3A BTRC PPP2R1B MAP3K14 GLG1 ACTG1 CTBP1
RFC1 FASN RPLP0P6 UBB CALM1 DAP3 HNRNPU PSMC1 TFG EFTUD2 PABPC1 COMMD1 PFKL GEMIN4 NKRF H2BC3 CAD SP1 NFKBIA CDK2 RPL7 USP9X RPS4X PSMB5 RPS15A
IARS1 SP100 BCL3 RELB PRPF8 MARS1 LMNB1 BAG2 PSMA3 TSC22D3 MYLK2 CLTC MAP3K8 TNIP2 FBXW11 DHX9 KRT10 RPS8 RPS13 HSPA1L HADHA PSMC6 HSP90AA1 DYNC1H1 RPS27A
NUCLEOLIN PDE8A RPL13 USP2 DDX3X RB1 TNIP1 HSP90AB1 RELA MYBBP1A RPS19 HNRNPH1 MYH9 RPL11 TRIM3 PSMD7 TUBA1A NFKBIE PSMD3 RPS10 PSMC5 SFPQ NR3C1 IQGAP1 RPL7A
HDAC4 TRAF3 PRKDC DPF2 RPS3 TUBB2B SIN3A REL CKB IKBKE MATR3 EPPK1 HSPA6 STAT3 COMMD10 PLK2 CSPG4 CCAR2 POLRMT GSK3B PSMD13 RPL6 TBK1 E2F1 HSPA5
MYC FBXW7 HADHB RUVBL1 EPRS1 RPS27 CHUK
